Organism: Drosophila melanogaster
Source: Gene Ontology annotations
Aspect: molecular function
Evidence codes: IBA biological aspect of ancestor

Genes annotated directly (1):
- LKRSDH: enables, IBA

GO term: saccharopine dehydrogenase activity
Catalysis of the cleavage of N6-(L-1,3-dicarboxypropyl)-L-lysine to release an amino acid (lysine or glutamate), with the concomitant reduction of an electron acceptor.
Identifier: GO:0004753
Parent terms: is a oxidoreductase activity, acting on the CH-NH group of donors, NAD or NADP as acceptor
Child terms with annotated genes: saccharopine dehydrogenase (NAD+, L-lysine-forming) activity (1); saccharopine dehydrogenase (NADP+, L-lysine-forming) activity (1); saccharopine dehydrogenase (NAD+, L-glutamate-forming) activity (1)
